microRNA set: interleukin-5 receptor binding (GO:0005137)
Species: Mus musculus
Database: miEAA, GO Annotations indirect mature

microRNAs (2):
mmu-miR-149-5p, mmu-miR-155-5p
